GO term: glycerol-3-phosphate shuttle
Species: Arabidopsis thaliana
Database: Gene Ontology annotations
Description: The process of transferring reducing equivalents from NADH in the cytosol into the mitochondria via glycerol-3-phosphate. Cytosolic glycerol-3-phosphate dehydrogenase uses NADH to convert dihydroxyacetone phosphate (DHAP) to glycerol-3-phosphate (G3P) in the cytosol; G3P then diffuses into the mitochondria where mitochondrial glycerol-3-phosphate dehydrogenase uses FAD to convert G3P back to DHAP; the electrons on the reduced FADH2 are then available for use in the electron transport chain, and DHAP returns to the cytosol to complete the cycle.
Identifier: GO:0006127
Synonyms: glycerol phosphate shuttle; glycerophosphate shuttle
Parent terms: is a NAD+ metabolic process
Aspect: biological process
Evidence codes: IBA biological aspect of ancestor; IMP mutant phenotype; TAS traceable author statement

Genes annotated directly (1):
- SDP6 (FAD-dependent oxidoreductase family protein): acts upstream of or within, TAS PMID:12586344; IMP PMID:18599644 | involved in, IBA
